Gene set: csn-4
Species: Caenorhabditis elegans
Database: WormEnrichr library PPI Hubs BioGRID 2018
Set type: interaction partners of the named gene

Genes (11):
csn-2, sas-4, csn-5, sec-16A.1, C14F11.4, npp-11, pal-1, csn-6, hgrs-1, cif-1, gcl-1
